Set: hsa-miR-1206
Species: Homo sapiens
Database: Harmonizome dataset TargetScan Predicted Nonconserved microRNA Targets
Description: microRNA 1206. microRNAs (miRNAs) are short (20-24 nt) non-coding RNAs that are involved in post-transcriptional regulation of gene expression in multicellular organisms by affecting both the stability and translation of mRNAs. miRNAs are transcribed by RNA polymerase II as part of capped and polyadenylated primary transcripts (pri-miRNAs) that can be either protein-coding or non-coding. The primary transcript is cleaved by the Drosha ribonuclease III enzyme to produce an approximately 70-nt stem-loop precursor miRNA (pre-miRNA), which is further cleaved by the cytoplasmic Dicer ribonuclease to generate the mature miRNA and antisense miRNA star (miRNA*) products. The mature miRNA is incorporated into a RNA-induced silencing complex (RISC), which recognizes target mRNAs through imperfect base pairing with the miRNA and most commonly results in translational inhibition or destabilization of the target mRNA. The RefSeq represents the predicted microRNA stem-loop. [provided by RefSeq, Sep 2009] (NCBI Entrez Gene Database, 100302170)
Link: http://www.targetscan.org/cgi-bin/targetscan/vert_70/targetscan.cgi?mirg=hsa-miR-1206
Set type: microRNA
Association: target gene-microRNA associations predicted using nonconserved miRNA seed sequences
Measurement: association by computational motif search

Genes (378):
SMIM19, TBC1D29P, C9orf85, DHX36, ZNHIT6, PRMT2, DISC1, NSG2, ZNF124, ABCA10, CLVS1, ZMYM6, SF3B3, FLG2, NTN4, HSDL1, SLC4A5, ZC3HAV1, EFCAB9, ERLIN2, SEMA3C, EIF1AY, PTPN13, DSCC1, STXBP3,
C1GALT1C1, PRKN, SKA3, ASB15, MICU1, NTAQ1, NSD1, CLIC4, DNAJC3, EPRS1, GAR1, AR, EIF5A2, ORC4, LRP11, RBM25, FGF1, DENND10, TPD52L3, SLC2A2, IARS1, TCAIM, HTATSF1, CAMSAP2, KRIT1,
FKBP4, SLC10A2, IL13RA1, ARF6, SH3BGRL, SPRY1, MAGT1, UBL3, UBLCP1, RB1, IFT80, DMRTB1, PRKD1, CAP2, TBC1D19, EEA1, ERICH5, CDH10, PIP4K2A, NME5, FOXD4L5, SLC30A7, FOXD4L4, OR7D2, SH3BP2,
CNKSR3, FAT1, ZNF227, MAP9, KCNJ1, KCNJ15, TMEM177, COQ8A, GPRASP1, QKI, KLHL28, GON7, IL1RAP, GASK1A, TEC, PIK3C2A, CEP126, TMEM82, PKN2, IDH3A, PTPN7, CLTCL1, RIPPLY3, HTRA4, MTMR14,
ZNF302, C1QTNF7, KLHL5, EPB41L5, TRAF4, ZNF436, SRP72, LOC100129636, DPP8, ENKUR, SHISA3, SP100, TUT7, PPDPFL, RPS27A, FAM111B, MRPL22, KRR1, TMEM176B, TDRD10, HEPN1, ZNF343, ANLN, DGKB, MT3,
AMZ1, ZNF649, MYO19, F7, PI4K2B, ATG4A, HNMT, USH2A, MXRA5, GPR26, C4A, PKP3, MTCL1, GDAP1L1, C4B_2, IYD, CSN2, C4B, FOSL2, KIT, NUDT13, DCUN1D4, SLF2, FAM161B, HCLS1,
PLOD2, EGLN3, EBLN2, TBCEL, USP32, FBXO47, SIAE, KMT2E, ZNF75D, HOXA1, CIMAP2, PAPOLB, PRDM1, TMEM132C, GSTM4, KLHL11, IDH3B, EIF5AL1, ZXDB, DIO3, MRAS, VAPA, PRKAG3, PTPRQ, NR1D2,
FOXP2, NEMP2, CXCR6, STK16, OXSR1, RNF149, NTM, SNX9, EPAS1, SEPTIN8, LCP2, MEGF8, KRTAP1-3, CFAP57, TLL2, SEC24B, USP6, PTAR1, EBPL, PATE1, PIGN, DST, COQ4, WDFY1, EXPH5,
MRPL30, F2RL2, SAMTOR, RGS19, PLEKHA1, HRH2, SHROOM4, PDE10A, PROS1, CFAP90, DKK2, PLCE1, OTUD1, DIDO1, EIF3H, PTAFR, EML4, BBS7, AK5, GLYAT, ARFIP1, LZTFL1, CSMD1, SORBS1, ERAL1,
CTAGE1, ARPIN, PATE4, MLKL, NRG4, CNTN2, FGF5, PURB, METTL21A, ASAP2, STYXL2, FRYL, TNFSF4, EBF2, TAFA2, CADPS2, TAP2, MIEN1, SPX, LRRC31, TANGO2, ZNF26, TEX12, LOC401052, TTF2,
FMNL2, VWA5A, EPHA4, PWP2, CD83, PAPOLG, GCLC, ZNF30, DENND1B, ZNF620, SH2D1A, RAD51B, IL20RB, ST6GALNAC3, SYT13, PRELID2, GBP6, CCBE1, RASSF2, VSTM4, TMOD2, SLC9A4, SLFN13, TMEM132E, UTP20,
CFAP65, KDM4B, GABRB3, PIGX, RECK, YY1, TMED7-TICAM2, TICAM2, TSSK1B, EHHADH, SLC30A2, GSTM3, C8orf44, ZNF268, ZNF213, TOMM70, INIP, NANOS1, TMOD3, EHD4, CHAF1B, TPBG, KLHL4, KIF21B, MAB21L3,
XKR9, HSD17B11, UBE2W, GLOD4, POFUT3, SPATA8, TBC1D10A, PCK2, NIT2, RRH, PYROXD1, OLFM1, SYTL5, THRB, ATP6V1C1, TTC39B, GATM, ARL13B, PRUNE1, LYRM7, SPC25, FXYD3, OPRM1, TCF4, CLEC2A,
CABP5, SORBS2, KLHL18, ADARB1, AMMECR1, NR5A2, SERPINB8, ZNF70, LGI3, RNF152, PPFIBP2, GCLM, SPOCK1, CD80, AKAP19, ZNF662, MARCHF6, ZNF566, SLC16A6, OR56B1, SMC1A, MYLIP, IL20RA, BNIP3L, LRIT2,
DSCAML1, MAN2A1, ALDH1L2, AASDHPPT, KIF1C, CDK19, SLC35A4, JAK2, TXNDC17, ZMYND8, UQCRH, ADH5, ZBTB33, RAB6B, CTDSPL2, KLRD1, SCLY, TMEM260, NEXMIF, PPIL1, FANCC, ASTN1, SCNN1G, FILIP1L, POMT1,
MIR646HG, PIP5K1B, KCNV2
